Organism: Homo sapiens
Source: miEAA, miRTarBase mature

microRNAs (1):
hsa-miR-335-5p

microRNA set: TMEM140
